Familial Juvenile Parkinsonism
Homo sapiens, Harmonizome dataset DisGeNET Gene-Disease Associations

Link: https://www.disgenet.org/browser/0/1/0/C0752104
Set type: disease
Association: gene-disease associations curated from genetic association studies
Measurement: genetic association by data aggregation from genome-wide association and other genetic association studies

Genes (28):
ALDH1A1, ALDH1A2, ATP13A2, ATP1A3, DCTN1, DDC, DRD2, GBA1, GDNF, GSR, HTRA2, LRRK2, MAPT, NGF, PARK7, PARP1, PDYN, PINK1, PNOC, POLG, PRKCD, PRKN, PRKRA, PRL, SLC18A2,
SLC30A10, SNCA, TH
